Organism: Homo sapiens
Source: Harmonizome dataset GO Biological Process Annotations 2015
Set type: biological process

Genes (503):
ABCB11, ABCC8, ABCC9, ACACA, ACACB, ANO1, ANO10, ANO6, AOC1, AOC3, AQP1, ASIC1, ASIC2, ASIC3, ASIC4, ASIC5, ATOX1, ATP12A, ATP1A1, ATP1A2, ATP1A3, ATP1A4, ATP1B1, ATP1B2, ATP1B3,
ATP2A1, ATP2A2, ATP2A3, ATP2B1, ATP2B2, ATP2B3, ATP2B4, ATP2C1, ATP2C2, ATP4A, ATP4B, ATP5F1A, ATP5F1B, ATP5F1C, ATP5F1D, ATP5F1E, ATP5MC1, ATP5MC2, ATP5MC3, ATP5ME, ATP5MF, ATP5MG, ATP5MGL, ATP5PB, ATP5PD,
ATP5PF, ATP5PO, ATP6AP1, ATP6AP1L, ATP6V0A1, ATP6V0A2, ATP6V0A4, ATP6V0B, ATP6V0C, ATP6V0D1, ATP6V0D2, ATP6V0E1, ATP6V0E2, ATP6V1A, ATP6V1B1, ATP6V1B2, ATP6V1C1, ATP6V1C2, ATP6V1E1, ATP6V1E2, ATP6V1F, ATP6V1G1, ATP6V1G2, ATP6V1G3, ATP6V1H,
ATP7A, ATP7B, ATP8A1, CACFD1, CACNA1A, CACNA1B, CACNA1C, CACNA1D, CACNA1E, CACNA1F, CACNA1G, CACNA1H, CACNA1I, CACNA1S, CACNA2D1, CACNA2D2, CACNA2D3, CACNA2D4, CACNB1, CACNB2, CACNB3, CACNB4, CACNG1, CACNG2, CACNG3,
CACNG4, CACNG5, CACNG6, CACNG7, CACNG8, CALHM1, CALHM2, CALHM3, CALHM4, CALHM5, CALHM6, CATSPER1, CATSPER2, CATSPER3, CATSPER4, CCS, CCT8L2, CHRNA1, CHRNA10, CHRNA2, CHRNA3, CHRNA4, CHRNA5, CHRNA6, CHRNA9,
CHRNB1, CHRNB2, CHRNB3, CHRNB4, CHRND, CHRNE, CHRNG, CNGA1, CNGA2, CNGA3, CNGA4, CNGB1, CNGB3, COA6, COX10, COX11, COX15, COX4I1, COX4I2, COX5A, COX5B, COX6A1, COX6A2, COX6B1, COX6B2,
COX6C, COX7A1, COX7A2, COX7A2L, COX7B, COX7B2, COX7C, COX8A, COX8C, COXFA4, CPT1A, CPT1B, CPT2, CUL5, CYB5A, DMAC2L, FKBP1A, FKBP1B, FXYD2, FXYD4, GAR1, GAS6, GPM6A, GRIN1, GRIN2A,
GRIN2B, GRIN2C, GRIN3A, GRIN3B, GRM7, HCN1, HCN2, HCN3, HCN4, HPN, HTR3A, HTR3B, IL1RAPL1, ITGAV, ITPR1, ITPR2, ITPR3, JPH2, JPH3, KCNA1, KCNA10, KCNA2, KCNA3, KCNA4, KCNA5,
KCNA6, KCNA7, KCNAB1, KCNAB2, KCNAB3, KCNB1, KCNB2, KCNC1, KCNC2, KCNC3, KCNC4, KCND1, KCND2, KCND3, KCNE1, KCNE2, KCNE3, KCNE4, KCNE5, KCNF1, KCNG1, KCNG2, KCNG3, KCNG4, KCNH1,
KCNH2, KCNH3, KCNH4, KCNH5, KCNH6, KCNH7, KCNH8, KCNIP1, KCNIP2, KCNIP3, KCNIP4, KCNJ1, KCNJ10, KCNJ11, KCNJ12, KCNJ13, KCNJ14, KCNJ15, KCNJ16, KCNJ2, KCNJ3, KCNJ4, KCNJ5, KCNJ6, KCNJ8,
KCNJ9, KCNK1, KCNK10, KCNK12, KCNK13, KCNK15, KCNK16, KCNK17, KCNK18, KCNK2, KCNK3, KCNK4, KCNK5, KCNK6, KCNK7, KCNK9, KCNMA1, KCNMB1, KCNMB2, KCNMB3, KCNMB4, KCNN1, KCNN2, KCNN3, KCNN4,
KCNQ1, KCNQ2, KCNQ3, KCNQ4, KCNQ5, KCNS1, KCNS2, KCNS3, KCNT1, KCNT2, KCNU1, KCNV1, KCNV2, LOXHD1, MCOLN1, MCOLN2, MCOLN3, MCU, MICU1, MS4A12, MT-ATP6, MT-ATP8, MT-CO1, MT-CO2, MT-CO3,
MT-CYB, MTMR6, NALCN, NCS1, NNT, OPRM1, ORAI1, P2RX1, P2RX2, P2RX3, P2RX4, P2RX5, P2RX6, P2RX7, P2RY12, PANX1, PDE2A, PIEZO1, PIEZO2, PKD1, PKD1L1, PKD1L3, PKD2, PKD2L1, PKD2L2,
PKDREJ, PRKAA2, PRKAB2, PRKAG2, PSEN1, RASA3, REST, RHAG, RHBG, RHCE, RHCG, RHD, RYR1, RYR2, RYR3, SCARA5, SCN10A, SCN11A, SCN1A, SCN1B, SCN2A, SCN2B, SCN3A, SCN3B, SCN4A,
SCN4B, SCN5A, SCN7A, SCN8A, SCN9A, SCNN1A, SCNN1B, SCNN1D, SCNN1G, SHROOM2, SLC11A1, SLC11A2, SLC12A2, SLC12A3, SLC13A1, SLC13A4, SLC15A4, SLC17A2, SLC17A3, SLC17A4, SLC17A7, SLC18A3, SLC1A1, SLC1A4, SLC20A1,
SLC20A2, SLC22A1, SLC22A16, SLC22A3, SLC22A4, SLC22A5, SLC23A1, SLC24A1, SLC24A2, SLC24A3, SLC24A4, SLC24A5, SLC25A15, SLC25A20, SLC25A25, SLC25A37, SLC30A1, SLC30A10, SLC30A2, SLC30A3, SLC30A4, SLC30A5, SLC30A6, SLC30A7, SLC30A8,
SLC30A9, SLC31A1, SLC31A2, SLC34A2, SLC34A3, SLC36A1, SLC36A2, SLC36A3, SLC38A3, SLC38A7, SLC39A1, SLC39A12, SLC39A13, SLC39A14, SLC39A2, SLC39A3, SLC39A4, SLC39A6, SLC39A8, SLC3A2, SLC40A1, SLC41A1, SLC41A2, SLC41A3, SLC47A1,
SLC4A10, SLC4A11, SLC4A4, SLC4A5, SLC4A7, SLC4A8, SLC4A9, SLC5A5, SLC66A1, SLC6A15, SLC6A3, SLC7A1, SLC7A2, SLC7A3, SLC8A1, SLC8A2, SLC8A3, SLC8B1, SLC9A1, SLC9A2, SLC9A3, SLC9A4, SLC9A5, SLC9A6, SLC9A7,
SLC9A8, SLC9A9, SLC9B1, SLC9B2, SLC9C1, SLC9C2, SLC9D1, SMDT1, STIM2, STOML2, SURF1, TCIRG1, TMC1, TMC2, TMEM266, TMEM37, TMEM38A, TMEM38B, TMEM63C, TPCN1, TPCN2, TRAPPC10, TRPA1, TRPC1, TRPC3,
TRPC4, TRPC4AP, TRPC5, TRPC6, TRPC7, TRPM1, TRPM2, TRPM3, TRPM4, TRPM5, TRPM6, TRPM7, TRPM8, TRPV1, TRPV2, TRPV3, TRPV4, TRPV5, TRPV6, TTYH1, UQCR10, UQCR11, UQCRC1, UQCRFS1, UQCRH,
UQCRQ, VPS9D1, ZP3

Gene list: cation transmembrane transport
A process in which a cation is transported from one side of a membrane to the other by means of some agent such as a transporter or pore. (Gene Ontology, GO_0098655)
Link: http://amigo.geneontology.org/amigo/term/GO:0098655
